CCN1 (Homo sapiens): relations recorded in curated interaction databases

CCN1 interacts with ADAMTS1 (BioGRID) [PMID 33961781]; APOD (IntAct/BioGRID) [PMID 28514442, 33961781]; BCAR1 (IntAct) [PMID 28007913]; CASP8 (IntAct) [PMID 34591642]; CDC42 (BioGRID) [PMID 31478661, 31871319]; CFTR (IntAct) [PMID 29924966, 31324722]; CGAS (BioGRID) [PMID 30471916]; CNTROB (IntAct/BioGRID) [PMID 26496610]; COP1 (BioGRID) [PMID 37689310]; CUL7 (BioGRID) [PMID 24711643]; DYRK1A (IntAct) [PMID 35914814]; GNB2 (BioGRID) [PMID 37689310]; HNRNPH1 (BioGRID) [PMID 26760575]; INSIG1 (BioGRID) [PMID 32322062]; ITGAV (BioGRID/HPRD) [PMID 10821835, 11287419]; ITGB5 (BioGRID/HPRD) [PMID 11287419]; KIF20A (BioGRID) [PMID 31586073]; LMBR1L (BioGRID) [PMID 31073040]; LOXL2 (BioGRID) [PMID 31409639]; MYC (IntAct/BioGRID) [PMID 17314511, 35013218]; NEIL3 (BioGRID) [PMID 35031058]; NOTCH2 (BioGRID) [PMID 33961781]; PCBP1 (BioGRID) [PMID 27684187]; PRKN (BioGRID) [PMID 35256949]; RAB25 (BioGRID) [PMID 37232246].
CCN1 interacts with RAB4A (BioGRID) [PMID 37232246]; RHOA (BioGRID) [PMID 31871319]; RHOB (BioGRID) [PMID 31871319]; RHOC (BioGRID) [PMID 31871319]; RHOG (BioGRID) [PMID 31871319]; SFN (BioGRID) [PMID 17361185]; SMPD2 (IntAct/BioGRID) [PMID 32296183]; SOX2 (IntAct/BioGRID) [PMID 23667531]; TGOLN2 (BioGRID) [PMID 35696571]; TMEM192 (BioGRID) [PMID 33545068]; TRIM37 (BioGRID) [PMID 32908313]; UBQLN2 (IntAct/BioGRID) [PMID 32296183]; ZWINT (IntAct/BioGRID) [PMID 20360068].
CCN1 is in a complex with ITGA6 (CORUM) [PMID 12826661]; ITGAV (CORUM) [PMID 11287419]; ITGB1 (CORUM) [PMID 12826661]; ITGB5 (CORUM) [PMID 11287419].